# myristoyltransferase activity

Organism: Escherichia coli K-12
Source: Gene Ontology annotations
Aspect: molecular function
Evidence codes: IEA electronic annotation

Catalysis of the transfer of a myristoyl (CH3-[CH2]12-CO-) group to an acceptor molecule.

Genes annotated directly (1):
- lpxM (Lipid A biosynthesis myristoyltransferase): enables, IEA

Identifier: GO:0019107
Parent terms: is a acyltransferase activity, transferring groups other than amino-acyl groups
